Relations of Homo sapiens PITPNM1 in MSigDB transcription factor motif sets, through Pathway Commons

PITPNM1 has its expression controlled by E4F1; ELF1; ESRRA; MAZ; PAX4; PITX2; RORA; SP1.